Abnormal Intestinal Mucosa Morphology MP:0000511
Mus musculus, Enrichr library MGI Mammalian Phenotype Level 4 2024

Set type: genes associated with a phenotype
Resource: http://www.informatics.jax.org/

Genes (47):
Hdac2, Slc9a8, Rag2, Nkx2-3, Lpo, E2f4, Cybb, Pip, Thra, Angptl4, Gcnt3, Slc12a2, Hr, Fam3d, Pglyrp3, Lama5, Cftr, Epcam, Abcc4, Pik3cd, Trp53inp1, Nlrp6, Ltbp4, Muc2, Apc,
Ednrb, Pglyrp1, Il10, Pglyrp2, Ctsd, Igf2bp1, Lipa, Ccng1, Lep, Neurod1, Pglyrp4, Abcb1b, Arhgap17, Tff1, Agr2, Lypd8, Vdr, Cep135, B3gnt6, Fut7, Ptgs2, Klf5
